Disease: chromosome 15q24 deletion syndrome
Species: Rattus norvegicus
Database: Alliance of Genome Resources disease annotations
Description: A chromosomal deletion syndrome that is characterized by dysmorphic facial features, intellectual disability and seizure, has material basis in autosomal dominant inheritance of mutation in the SIN3A gene causing partial deletion of the long arm of chromosome 15.
Identifier: DOID:0060395
Synonyms: 15q24 deletion; 15q24 microdeletion; 15q24 microdeletion syndrome; interstitial deletion of chromosome 15q24; SIN3A-related condition; SIN3A-related intellectual disability syndrome
Parent terms: is a autosomal dominant disease; is a chromosomal deletion syndrome; is a intellectual disability
Evidence codes: IEA electronic annotation

Associated genes (1):
- Sin3a (SIN3 transcription regulator family member A): implicated via orthology, IEA based on SIN3A (Hsa)
